Fritillaria unibracteata: curated Gene Ontology annotations
Source: UniProt-GOA
Evidence codes: IDA direct assay; IMP mutant phenotype

cytoplasm (cellular component, GO:0005737)
- PAL1 (Phenylalanine/tyrosine ammonia-lyase 1): located in, IDA PMID:35643154

phenylalanine ammonia-lyase activity (molecular function, GO:0045548)
- PAL1: enables, IDA PMID:35643154

tyrosine ammonia-lyase activity (molecular function, GO:0052883)
- PAL1: enables, IDA PMID:35643154

lignin biosynthetic process (biological process, GO:0009809)
- PAL1: acts upstream of or within positive effect, IMP PMID:35643154

protein homotetramerization (biological process, GO:0051289)
- PAL1: involved in, IDA PMID:35643154

response to water deprivation (biological process, GO:0009414)
- PAL1: involved in, IMP PMID:35643154

salicylic acid biosynthetic process (biological process, GO:0009697)
- PAL1: acts upstream of or within positive effect, IMP PMID:35643154
